Organism: Homo sapiens
Source: miEAA, GO Annotations indirect mature (part 2 of 2)

microRNAs, continued:
hsa-miR-4723-3p, hsa-miR-4723-5p, hsa-miR-4724-3p, hsa-miR-4724-5p, hsa-miR-4725-3p, hsa-miR-4725-5p, hsa-miR-4726-3p, hsa-miR-4726-5p, hsa-miR-4727-3p, hsa-miR-4727-5p, hsa-miR-4728-3p, hsa-miR-4728-5p, hsa-miR-4729, hsa-miR-4730, hsa-miR-4731-3p, hsa-miR-4731-5p, hsa-miR-4732-3p, hsa-miR-4732-5p, hsa-miR-4733-3p, hsa-miR-4733-5p, hsa-miR-4734, hsa-miR-4735-3p, hsa-miR-4735-5p, hsa-miR-4736, hsa-miR-4738-3p,
hsa-miR-4739, hsa-miR-4740-3p, hsa-miR-4741, hsa-miR-4742-3p, hsa-miR-4742-5p, hsa-miR-4743-3p, hsa-miR-4743-5p, hsa-miR-4744, hsa-miR-4745-3p, hsa-miR-4745-5p, hsa-miR-4746-3p, hsa-miR-4746-5p, hsa-miR-4747-3p, hsa-miR-4747-5p, hsa-miR-4748, hsa-miR-4749-3p, hsa-miR-4749-5p, hsa-miR-4750-3p, hsa-miR-4750-5p, hsa-miR-4751, hsa-miR-4752, hsa-miR-4753-3p, hsa-miR-4753-5p, hsa-miR-4755-3p, hsa-miR-4755-5p,
hsa-miR-4756-3p, hsa-miR-4756-5p, hsa-miR-4757-5p, hsa-miR-4758-3p, hsa-miR-4758-5p, hsa-miR-4759, hsa-miR-4760-3p, hsa-miR-4760-5p, hsa-miR-4761-3p, hsa-miR-4761-5p, hsa-miR-4762-3p, hsa-miR-4762-5p, hsa-miR-4763-3p, hsa-miR-4763-5p, hsa-miR-4764-3p, hsa-miR-4764-5p, hsa-miR-4765, hsa-miR-4766-3p, hsa-miR-4766-5p, hsa-miR-4767, hsa-miR-4768-3p, hsa-miR-4768-5p, hsa-miR-4769-3p, hsa-miR-4769-5p, hsa-miR-4770,
hsa-miR-4771, hsa-miR-4772-3p, hsa-miR-4772-5p, hsa-miR-4773, hsa-miR-4774-3p, hsa-miR-4774-5p, hsa-miR-4775, hsa-miR-4776-3p, hsa-miR-4776-5p, hsa-miR-4777-3p, hsa-miR-4777-5p, hsa-miR-4778-3p, hsa-miR-4778-5p, hsa-miR-4779, hsa-miR-4780, hsa-miR-4781-3p, hsa-miR-4781-5p, hsa-miR-4782-3p, hsa-miR-4782-5p, hsa-miR-4783-3p, hsa-miR-4784, hsa-miR-4785, hsa-miR-4786-3p, hsa-miR-4786-5p, hsa-miR-4787-5p,
hsa-miR-4789-3p, hsa-miR-4789-5p, hsa-miR-4790-3p, hsa-miR-4790-5p, hsa-miR-4791, hsa-miR-4793-3p, hsa-miR-4793-5p, hsa-miR-4794, hsa-miR-4795-3p, hsa-miR-4795-5p, hsa-miR-4796-3p, hsa-miR-4796-5p, hsa-miR-4797-3p, hsa-miR-4797-5p, hsa-miR-4798-3p, hsa-miR-4799-3p, hsa-miR-4799-5p, hsa-miR-4800-5p, hsa-miR-4801, hsa-miR-4802-3p, hsa-miR-4802-5p, hsa-miR-4803, hsa-miR-4804-3p, hsa-miR-483-3p, hsa-miR-483-5p,
hsa-miR-484, hsa-miR-485-3p, hsa-miR-485-5p, hsa-miR-486-3p, hsa-miR-486-5p, hsa-miR-487a-3p, hsa-miR-487a-5p, hsa-miR-487b-3p, hsa-miR-487b-5p, hsa-miR-488-3p, hsa-miR-488-5p, hsa-miR-489-3p, hsa-miR-490-3p, hsa-miR-490-5p, hsa-miR-491-3p, hsa-miR-491-5p, hsa-miR-492, hsa-miR-493-3p, hsa-miR-493-5p, hsa-miR-494-3p, hsa-miR-494-5p, hsa-miR-495-3p, hsa-miR-495-5p, hsa-miR-496, hsa-miR-497-3p,
hsa-miR-497-5p, hsa-miR-498-5p, hsa-miR-4999-3p, hsa-miR-4999-5p, hsa-miR-499a-3p, hsa-miR-499a-5p, hsa-miR-499b-3p, hsa-miR-499b-5p, hsa-miR-5000-3p, hsa-miR-5000-5p, hsa-miR-5001-3p, hsa-miR-5001-5p, hsa-miR-5002-5p, hsa-miR-5003-3p, hsa-miR-5003-5p, hsa-miR-5004-3p, hsa-miR-5004-5p, hsa-miR-5006-3p, hsa-miR-5006-5p, hsa-miR-5007-3p, hsa-miR-5007-5p, hsa-miR-5008-3p, hsa-miR-5008-5p, hsa-miR-5009-3p, hsa-miR-5009-5p,
hsa-miR-500a-3p, hsa-miR-500a-5p, hsa-miR-500b-3p, hsa-miR-500b-5p, hsa-miR-501-3p, hsa-miR-501-5p, hsa-miR-5010-3p, hsa-miR-5010-5p, hsa-miR-5011-3p, hsa-miR-5011-5p, hsa-miR-502-3p, hsa-miR-502-5p, hsa-miR-503-3p, hsa-miR-503-5p, hsa-miR-504-3p, hsa-miR-504-5p, hsa-miR-5047, hsa-miR-505-3p, hsa-miR-505-5p, hsa-miR-506-3p, hsa-miR-506-5p, hsa-miR-507, hsa-miR-508-3p, hsa-miR-508-5p, hsa-miR-5087,
hsa-miR-5088-3p, hsa-miR-5088-5p, hsa-miR-5089-3p, hsa-miR-5089-5p, hsa-miR-509-3-5p, hsa-miR-509-3p, hsa-miR-509-5p, hsa-miR-5090, hsa-miR-5091, hsa-miR-5092, hsa-miR-5093, hsa-miR-5094, hsa-miR-510-3p, hsa-miR-510-5p, hsa-miR-5100, hsa-miR-511-3p, hsa-miR-511-5p, hsa-miR-512-3p, hsa-miR-512-5p, hsa-miR-513a-3p, hsa-miR-513a-5p, hsa-miR-513b-3p, hsa-miR-513b-5p, hsa-miR-513c-3p, hsa-miR-513c-5p,
hsa-miR-514a-3p, hsa-miR-514a-5p, hsa-miR-514b-3p, hsa-miR-514b-5p, hsa-miR-515-3p, hsa-miR-515-5p, hsa-miR-516a-3p, hsa-miR-516b-3p, hsa-miR-516b-5p, hsa-miR-5186, hsa-miR-5187-3p, hsa-miR-5189-3p, hsa-miR-5189-5p, hsa-miR-518a-5p, hsa-miR-518c-5p, hsa-miR-518d-5p, hsa-miR-518e-5p, hsa-miR-518f-3p, hsa-miR-518f-5p, hsa-miR-5190, hsa-miR-5191, hsa-miR-5192, hsa-miR-5193, hsa-miR-5194, hsa-miR-5195-3p,
hsa-miR-5195-5p, hsa-miR-5196-3p, hsa-miR-5196-5p, hsa-miR-5197-3p, hsa-miR-5197-5p, hsa-miR-519a-3p, hsa-miR-519a-5p, hsa-miR-519b-3p, hsa-miR-519b-5p, hsa-miR-519c-3p, hsa-miR-519c-5p, hsa-miR-519d-3p, hsa-miR-519d-5p, hsa-miR-519e-3p, hsa-miR-519e-5p, hsa-miR-520a-3p, hsa-miR-520a-5p, hsa-miR-520b-3p, hsa-miR-520c-3p, hsa-miR-520c-5p, hsa-miR-520d-3p, hsa-miR-520d-5p, hsa-miR-520e-3p, hsa-miR-520f-3p, hsa-miR-520f-5p,
hsa-miR-520g-3p, hsa-miR-520g-5p, hsa-miR-520h, hsa-miR-521, hsa-miR-522-3p, hsa-miR-522-5p, hsa-miR-523-5p, hsa-miR-524-5p, hsa-miR-525-5p, hsa-miR-526a-5p, hsa-miR-526b-3p, hsa-miR-526b-5p, hsa-miR-527, hsa-miR-532-3p, hsa-miR-532-5p, hsa-miR-539-3p, hsa-miR-539-5p, hsa-miR-541-3p, hsa-miR-541-5p, hsa-miR-542-3p, hsa-miR-542-5p, hsa-miR-543, hsa-miR-544a, hsa-miR-544b, hsa-miR-545-3p,
hsa-miR-545-5p, hsa-miR-548a-3p, hsa-miR-548a-5p, hsa-miR-548aa, hsa-miR-548ab, hsa-miR-548ac, hsa-miR-548ad-3p, hsa-miR-548ad-5p, hsa-miR-548ae-3p, hsa-miR-548ae-5p, hsa-miR-548ag, hsa-miR-548ah-3p, hsa-miR-548ah-5p, hsa-miR-548ai, hsa-miR-548aj-3p, hsa-miR-548aj-5p, hsa-miR-548ak, hsa-miR-548al, hsa-miR-548am-3p, hsa-miR-548am-5p, hsa-miR-548an, hsa-miR-548ao-3p, hsa-miR-548ao-5p, hsa-miR-548ap-3p, hsa-miR-548ap-5p,
hsa-miR-548aq-3p, hsa-miR-548aq-5p, hsa-miR-548ar-3p, hsa-miR-548ar-5p, hsa-miR-548as-3p, hsa-miR-548as-5p, hsa-miR-548at-3p, hsa-miR-548at-5p, hsa-miR-548au-3p, hsa-miR-548au-5p, hsa-miR-548av-3p, hsa-miR-548av-5p, hsa-miR-548aw, hsa-miR-548ax, hsa-miR-548ay-3p, hsa-miR-548ay-5p, hsa-miR-548az-3p, hsa-miR-548az-5p, hsa-miR-548b-3p, hsa-miR-548b-5p, hsa-miR-548ba, hsa-miR-548bb-3p, hsa-miR-548bb-5p, hsa-miR-548c-3p, hsa-miR-548c-5p,
hsa-miR-548d-3p, hsa-miR-548d-5p, hsa-miR-548e-3p, hsa-miR-548e-5p, hsa-miR-548f-3p, hsa-miR-548f-5p, hsa-miR-548g-3p, hsa-miR-548g-5p, hsa-miR-548h-3p, hsa-miR-548h-5p, hsa-miR-548i, hsa-miR-548j-3p, hsa-miR-548j-5p, hsa-miR-548k, hsa-miR-548l, hsa-miR-548m, hsa-miR-548n, hsa-miR-548o-3p, hsa-miR-548o-5p, hsa-miR-548p, hsa-miR-548q, hsa-miR-548s, hsa-miR-548t-3p, hsa-miR-548t-5p, hsa-miR-548u,
hsa-miR-548v, hsa-miR-548w, hsa-miR-548x-3p, hsa-miR-548x-5p, hsa-miR-548y, hsa-miR-548z, hsa-miR-549a-3p, hsa-miR-550a-3-5p, hsa-miR-550a-3p, hsa-miR-550a-5p, hsa-miR-550b-2-5p, hsa-miR-551b-5p, hsa-miR-552-3p, hsa-miR-552-5p, hsa-miR-553, hsa-miR-556-3p, hsa-miR-556-5p, hsa-miR-557, hsa-miR-5571-3p, hsa-miR-5571-5p, hsa-miR-5572, hsa-miR-5579-3p, hsa-miR-5579-5p, hsa-miR-558, hsa-miR-5580-3p,
hsa-miR-5581-3p, hsa-miR-5581-5p, hsa-miR-5582-3p, hsa-miR-5582-5p, hsa-miR-5583-3p, hsa-miR-5583-5p, hsa-miR-5584-3p, hsa-miR-5584-5p, hsa-miR-5585-3p, hsa-miR-5585-5p, hsa-miR-5586-3p, hsa-miR-5586-5p, hsa-miR-5587-5p, hsa-miR-5588-3p, hsa-miR-5588-5p, hsa-miR-5589-3p, hsa-miR-5589-5p, hsa-miR-559, hsa-miR-5590-3p, hsa-miR-5590-5p, hsa-miR-5591-3p, hsa-miR-5591-5p, hsa-miR-561-3p, hsa-miR-561-5p, hsa-miR-562,
hsa-miR-563, hsa-miR-564, hsa-miR-567, hsa-miR-568, hsa-miR-5680, hsa-miR-5681a, hsa-miR-5681b, hsa-miR-5682, hsa-miR-5683, hsa-miR-5685, hsa-miR-5687, hsa-miR-5688, hsa-miR-5689, hsa-miR-569, hsa-miR-5690, hsa-miR-5691, hsa-miR-5692a, hsa-miR-5692b, hsa-miR-5692c, hsa-miR-5693, hsa-miR-5694, hsa-miR-5695, hsa-miR-5696, hsa-miR-5697, hsa-miR-5698,
hsa-miR-5699-3p, hsa-miR-5699-5p, hsa-miR-570-3p, hsa-miR-570-5p, hsa-miR-5700, hsa-miR-5701, hsa-miR-5702, hsa-miR-5703, hsa-miR-5704, hsa-miR-5705, hsa-miR-5706, hsa-miR-5708, hsa-miR-571, hsa-miR-572, hsa-miR-573, hsa-miR-5739, hsa-miR-574-5p, hsa-miR-575, hsa-miR-576-3p, hsa-miR-576-5p, hsa-miR-577, hsa-miR-578, hsa-miR-5787, hsa-miR-579-3p, hsa-miR-580-3p,
hsa-miR-580-5p, hsa-miR-581, hsa-miR-582-3p, hsa-miR-582-5p, hsa-miR-583, hsa-miR-584-3p, hsa-miR-584-5p, hsa-miR-585-3p, hsa-miR-585-5p, hsa-miR-586, hsa-miR-587, hsa-miR-588, hsa-miR-589-3p, hsa-miR-589-5p, hsa-miR-590-3p, hsa-miR-590-5p, hsa-miR-591, hsa-miR-592, hsa-miR-593-3p, hsa-miR-593-5p, hsa-miR-595, hsa-miR-596, hsa-miR-597-3p, hsa-miR-597-5p, hsa-miR-598-3p,
hsa-miR-599, hsa-miR-601, hsa-miR-602, hsa-miR-603, hsa-miR-604, hsa-miR-605-3p, hsa-miR-605-5p, hsa-miR-606, hsa-miR-6069, hsa-miR-607, hsa-miR-6072, hsa-miR-6073, hsa-miR-6074, hsa-miR-6075, hsa-miR-6076, hsa-miR-6077, hsa-miR-6079, hsa-miR-608, hsa-miR-6081, hsa-miR-6082, hsa-miR-6083, hsa-miR-6084, hsa-miR-6085, hsa-miR-6086, hsa-miR-6088,
hsa-miR-6089, hsa-miR-609, hsa-miR-6090, hsa-miR-610, hsa-miR-611, hsa-miR-612, hsa-miR-6124, hsa-miR-6125, hsa-miR-6126, hsa-miR-6127, hsa-miR-6128, hsa-miR-6129, hsa-miR-613, hsa-miR-6130, hsa-miR-6131, hsa-miR-6132, hsa-miR-6133, hsa-miR-6134, hsa-miR-615-3p, hsa-miR-615-5p, hsa-miR-616-5p, hsa-miR-6165, hsa-miR-617, hsa-miR-618, hsa-miR-619-3p,
hsa-miR-619-5p, hsa-miR-620, hsa-miR-622, hsa-miR-623, hsa-miR-624-3p, hsa-miR-624-5p, hsa-miR-625-3p, hsa-miR-625-5p, hsa-miR-626, hsa-miR-627-3p, hsa-miR-627-5p, hsa-miR-628-3p, hsa-miR-628-5p, hsa-miR-629-3p, hsa-miR-629-5p, hsa-miR-630, hsa-miR-631, hsa-miR-632, hsa-miR-633, hsa-miR-634, hsa-miR-635, hsa-miR-636, hsa-miR-637, hsa-miR-638, hsa-miR-639,
hsa-miR-640, hsa-miR-641, hsa-miR-642a-3p, hsa-miR-642a-5p, hsa-miR-642b-3p, hsa-miR-642b-5p, hsa-miR-644a, hsa-miR-645, hsa-miR-646, hsa-miR-647, hsa-miR-648, hsa-miR-649, hsa-miR-6499-3p, hsa-miR-6499-5p, hsa-miR-650, hsa-miR-6500-3p, hsa-miR-6500-5p, hsa-miR-6501-3p, hsa-miR-6501-5p, hsa-miR-6502-3p, hsa-miR-6502-5p, hsa-miR-6503-3p, hsa-miR-6503-5p, hsa-miR-6504-3p, hsa-miR-6504-5p,
hsa-miR-6505-3p, hsa-miR-6505-5p, hsa-miR-6506-5p, hsa-miR-6507-3p, hsa-miR-6507-5p, hsa-miR-6508-3p, hsa-miR-6508-5p, hsa-miR-6509-3p, hsa-miR-6509-5p, hsa-miR-651-3p, hsa-miR-651-5p, hsa-miR-6510-3p, hsa-miR-6510-5p, hsa-miR-6511a-3p, hsa-miR-6511a-5p, hsa-miR-6511b-3p, hsa-miR-6511b-5p, hsa-miR-6512-3p, hsa-miR-6512-5p, hsa-miR-6513-3p, hsa-miR-6513-5p, hsa-miR-6514-3p, hsa-miR-6514-5p, hsa-miR-6515-3p, hsa-miR-6515-5p,
hsa-miR-6516-3p, hsa-miR-6516-5p, hsa-miR-652-3p, hsa-miR-652-5p, hsa-miR-653-5p, hsa-miR-654-3p, hsa-miR-654-5p, hsa-miR-655-3p, hsa-miR-655-5p, hsa-miR-656-3p, hsa-miR-657, hsa-miR-658, hsa-miR-659-3p, hsa-miR-660-3p, hsa-miR-660-5p, hsa-miR-661, hsa-miR-662, hsa-miR-663a, hsa-miR-663b, hsa-miR-664a-3p, hsa-miR-664a-5p, hsa-miR-664b-3p, hsa-miR-665, hsa-miR-668-3p, hsa-miR-668-5p,
hsa-miR-670-3p, hsa-miR-670-5p, hsa-miR-671-3p, hsa-miR-671-5p, hsa-miR-6715a-3p, hsa-miR-6715b-3p, hsa-miR-6715b-5p, hsa-miR-6716-5p, hsa-miR-6717-5p, hsa-miR-6718-5p, hsa-miR-6719-3p, hsa-miR-6720-3p, hsa-miR-6720-5p, hsa-miR-6721-5p, hsa-miR-6722-3p, hsa-miR-6722-5p, hsa-miR-6724-5p, hsa-miR-6726-3p, hsa-miR-6726-5p, hsa-miR-6727-3p, hsa-miR-6728-3p, hsa-miR-6728-5p, hsa-miR-6729-3p, hsa-miR-6729-5p, hsa-miR-6730-3p,
hsa-miR-6730-5p, hsa-miR-6731-3p, hsa-miR-6731-5p, hsa-miR-6732-3p, hsa-miR-6732-5p, hsa-miR-6733-3p, hsa-miR-6733-5p, hsa-miR-6734-3p, hsa-miR-6734-5p, hsa-miR-6735-3p, hsa-miR-6735-5p, hsa-miR-6736-3p, hsa-miR-6736-5p, hsa-miR-6737-3p, hsa-miR-6737-5p, hsa-miR-6738-3p, hsa-miR-6738-5p, hsa-miR-6739-3p, hsa-miR-6739-5p, hsa-miR-6740-3p, hsa-miR-6740-5p, hsa-miR-6741-3p, hsa-miR-6741-5p, hsa-miR-6742-3p, hsa-miR-6742-5p,
hsa-miR-6743-3p, hsa-miR-6743-5p, hsa-miR-6744-3p, hsa-miR-6744-5p, hsa-miR-6745, hsa-miR-6746-3p, hsa-miR-6746-5p, hsa-miR-6747-3p, hsa-miR-6747-5p, hsa-miR-6748-3p, hsa-miR-6748-5p, hsa-miR-6749-3p, hsa-miR-675-3p, hsa-miR-675-5p, hsa-miR-6750-3p, hsa-miR-6750-5p, hsa-miR-6751-3p, hsa-miR-6751-5p, hsa-miR-6752-3p, hsa-miR-6752-5p, hsa-miR-6753-3p, hsa-miR-6753-5p, hsa-miR-6754-3p, hsa-miR-6754-5p, hsa-miR-6755-3p,
hsa-miR-6755-5p, hsa-miR-6756-3p, hsa-miR-6756-5p, hsa-miR-6757-3p, hsa-miR-6757-5p, hsa-miR-6758-3p, hsa-miR-6758-5p, hsa-miR-6759-3p, hsa-miR-6759-5p, hsa-miR-676-3p, hsa-miR-676-5p, hsa-miR-6760-3p, hsa-miR-6760-5p, hsa-miR-6761-3p, hsa-miR-6761-5p, hsa-miR-6762-3p, hsa-miR-6762-5p, hsa-miR-6763-5p, hsa-miR-6764-3p, hsa-miR-6764-5p, hsa-miR-6765-3p, hsa-miR-6765-5p, hsa-miR-6766-3p, hsa-miR-6766-5p, hsa-miR-6767-3p,
hsa-miR-6768-3p, hsa-miR-6768-5p, hsa-miR-6769a-3p, hsa-miR-6769a-5p, hsa-miR-6769b-3p, hsa-miR-6769b-5p, hsa-miR-6770-3p, hsa-miR-6770-5p, hsa-miR-6771-3p, hsa-miR-6771-5p, hsa-miR-6772-3p, hsa-miR-6772-5p, hsa-miR-6773-3p, hsa-miR-6773-5p, hsa-miR-6774-5p, hsa-miR-6775-3p, hsa-miR-6775-5p, hsa-miR-6776-3p, hsa-miR-6776-5p, hsa-miR-6777-3p, hsa-miR-6777-5p, hsa-miR-6778-3p, hsa-miR-6778-5p, hsa-miR-6779-3p, hsa-miR-6779-5p,
hsa-miR-6780a-3p, hsa-miR-6780a-5p, hsa-miR-6780b-3p, hsa-miR-6780b-5p, hsa-miR-6781-3p, hsa-miR-6781-5p, hsa-miR-6782-3p, hsa-miR-6782-5p, hsa-miR-6783-3p, hsa-miR-6783-5p, hsa-miR-6784-3p, hsa-miR-6785-3p, hsa-miR-6785-5p, hsa-miR-6786-3p, hsa-miR-6786-5p, hsa-miR-6787-3p, hsa-miR-6787-5p, hsa-miR-6788-5p, hsa-miR-6789-3p, hsa-miR-6789-5p, hsa-miR-6790-3p, hsa-miR-6790-5p, hsa-miR-6791-3p, hsa-miR-6791-5p, hsa-miR-6792-3p,
hsa-miR-6792-5p, hsa-miR-6793-3p, hsa-miR-6793-5p, hsa-miR-6794-3p, hsa-miR-6794-5p, hsa-miR-6795-5p, hsa-miR-6796-3p, hsa-miR-6796-5p, hsa-miR-6797-3p, hsa-miR-6797-5p, hsa-miR-6798-3p, hsa-miR-6798-5p, hsa-miR-6799-3p, hsa-miR-6799-5p, hsa-miR-6800-3p, hsa-miR-6800-5p, hsa-miR-6801-3p, hsa-miR-6801-5p, hsa-miR-6802-5p, hsa-miR-6803-5p, hsa-miR-6804-3p, hsa-miR-6804-5p, hsa-miR-6805-3p, hsa-miR-6805-5p, hsa-miR-6806-3p,
hsa-miR-6806-5p, hsa-miR-6807-3p, hsa-miR-6807-5p, hsa-miR-6808-3p, hsa-miR-6808-5p, hsa-miR-6809-3p, hsa-miR-6809-5p, hsa-miR-6810-3p, hsa-miR-6810-5p, hsa-miR-6811-3p, hsa-miR-6811-5p, hsa-miR-6812-3p, hsa-miR-6812-5p, hsa-miR-6813-3p, hsa-miR-6813-5p, hsa-miR-6814-5p, hsa-miR-6815-3p, hsa-miR-6815-5p, hsa-miR-6816-3p, hsa-miR-6816-5p, hsa-miR-6817-3p, hsa-miR-6817-5p, hsa-miR-6818-3p, hsa-miR-6818-5p, hsa-miR-6819-3p,
hsa-miR-6819-5p, hsa-miR-6820-3p, hsa-miR-6820-5p, hsa-miR-6821-3p, hsa-miR-6821-5p, hsa-miR-6822-3p, hsa-miR-6822-5p, hsa-miR-6823-3p, hsa-miR-6823-5p, hsa-miR-6824-3p, hsa-miR-6824-5p, hsa-miR-6825-5p, hsa-miR-6826-3p, hsa-miR-6826-5p, hsa-miR-6827-3p, hsa-miR-6827-5p, hsa-miR-6828-3p, hsa-miR-6828-5p, hsa-miR-6829-3p, hsa-miR-6829-5p, hsa-miR-6830-3p, hsa-miR-6830-5p, hsa-miR-6831-3p, hsa-miR-6831-5p, hsa-miR-6832-3p,
hsa-miR-6832-5p, hsa-miR-6833-3p, hsa-miR-6833-5p, hsa-miR-6834-3p, hsa-miR-6834-5p, hsa-miR-6835-3p, hsa-miR-6835-5p, hsa-miR-6836-3p, hsa-miR-6836-5p, hsa-miR-6837-3p, hsa-miR-6837-5p, hsa-miR-6838-3p, hsa-miR-6838-5p, hsa-miR-6839-3p, hsa-miR-6839-5p, hsa-miR-6840-3p, hsa-miR-6841-3p, hsa-miR-6841-5p, hsa-miR-6842-3p, hsa-miR-6842-5p, hsa-miR-6843-3p, hsa-miR-6844, hsa-miR-6845-3p, hsa-miR-6845-5p, hsa-miR-6846-3p,
hsa-miR-6846-5p, hsa-miR-6847-3p, hsa-miR-6847-5p, hsa-miR-6848-3p, hsa-miR-6848-5p, hsa-miR-6849-3p, hsa-miR-6849-5p, hsa-miR-6850-3p, hsa-miR-6851-3p, hsa-miR-6851-5p, hsa-miR-6852-3p, hsa-miR-6852-5p, hsa-miR-6853-3p, hsa-miR-6853-5p, hsa-miR-6854-5p, hsa-miR-6855-3p, hsa-miR-6855-5p, hsa-miR-6856-3p, hsa-miR-6856-5p, hsa-miR-6857-3p, hsa-miR-6857-5p, hsa-miR-6858-3p, hsa-miR-6858-5p, hsa-miR-6859-3p, hsa-miR-6859-5p,
hsa-miR-6860, hsa-miR-6861-3p, hsa-miR-6861-5p, hsa-miR-6862-3p, hsa-miR-6862-5p, hsa-miR-6863, hsa-miR-6864-3p, hsa-miR-6864-5p, hsa-miR-6865-3p, hsa-miR-6865-5p, hsa-miR-6866-3p, hsa-miR-6866-5p, hsa-miR-6867-3p, hsa-miR-6867-5p, hsa-miR-6868-3p, hsa-miR-6868-5p, hsa-miR-6869-3p, hsa-miR-6869-5p, hsa-miR-6870-3p, hsa-miR-6870-5p, hsa-miR-6871-3p, hsa-miR-6871-5p, hsa-miR-6872-3p, hsa-miR-6873-3p, hsa-miR-6873-5p,
hsa-miR-6874-3p, hsa-miR-6874-5p, hsa-miR-6875-3p, hsa-miR-6875-5p, hsa-miR-6876-3p, hsa-miR-6876-5p, hsa-miR-6877-3p, hsa-miR-6877-5p, hsa-miR-6878-3p, hsa-miR-6878-5p, hsa-miR-6879-3p, hsa-miR-6879-5p, hsa-miR-6880-5p, hsa-miR-6881-3p, hsa-miR-6882-3p, hsa-miR-6882-5p, hsa-miR-6883-3p, hsa-miR-6883-5p, hsa-miR-6884-3p, hsa-miR-6884-5p, hsa-miR-6885-3p, hsa-miR-6885-5p, hsa-miR-6886-3p, hsa-miR-6886-5p, hsa-miR-6887-3p,
hsa-miR-6887-5p, hsa-miR-6888-3p, hsa-miR-6888-5p, hsa-miR-6889-3p, hsa-miR-6889-5p, hsa-miR-6890-3p, hsa-miR-6890-5p, hsa-miR-6891-3p, hsa-miR-6891-5p, hsa-miR-6892-3p, hsa-miR-6893-3p, hsa-miR-6893-5p, hsa-miR-6894-3p, hsa-miR-6894-5p, hsa-miR-6895-3p, hsa-miR-6895-5p, hsa-miR-7-1-3p, hsa-miR-7-2-3p, hsa-miR-7-5p, hsa-miR-708-3p, hsa-miR-708-5p, hsa-miR-7106-3p, hsa-miR-7106-5p, hsa-miR-7107-3p, hsa-miR-7107-5p,
hsa-miR-7108-3p, hsa-miR-7108-5p, hsa-miR-7109-3p, hsa-miR-7109-5p, hsa-miR-711, hsa-miR-7110-3p, hsa-miR-7110-5p, hsa-miR-7111-3p, hsa-miR-7111-5p, hsa-miR-7112-3p, hsa-miR-7112-5p, hsa-miR-7113-3p, hsa-miR-7113-5p, hsa-miR-7114-3p, hsa-miR-7114-5p, hsa-miR-7150, hsa-miR-7151-3p, hsa-miR-7151-5p, hsa-miR-7152-5p, hsa-miR-7153-3p, hsa-miR-7153-5p, hsa-miR-7154-3p, hsa-miR-7154-5p, hsa-miR-7155-3p, hsa-miR-7155-5p,
hsa-miR-7156-3p, hsa-miR-7156-5p, hsa-miR-7157-3p, hsa-miR-7157-5p, hsa-miR-7158-3p, hsa-miR-7158-5p, hsa-miR-7159-3p, hsa-miR-7159-5p, hsa-miR-7160-3p, hsa-miR-7160-5p, hsa-miR-7161-3p, hsa-miR-7161-5p, hsa-miR-7162-3p, hsa-miR-7162-5p, hsa-miR-718, hsa-miR-744-3p, hsa-miR-744-5p, hsa-miR-7515, hsa-miR-758-3p, hsa-miR-758-5p, hsa-miR-759, hsa-miR-760, hsa-miR-761, hsa-miR-762, hsa-miR-764,
hsa-miR-765, hsa-miR-766-3p, hsa-miR-766-5p, hsa-miR-767-3p, hsa-miR-767-5p, hsa-miR-769-3p, hsa-miR-769-5p, hsa-miR-770-5p, hsa-miR-7702, hsa-miR-7703, hsa-miR-7704, hsa-miR-7705, hsa-miR-7843-3p, hsa-miR-7843-5p, hsa-miR-7844-5p, hsa-miR-7845-5p, hsa-miR-7847-3p, hsa-miR-7848-3p, hsa-miR-7849-3p, hsa-miR-7850-5p, hsa-miR-7851-3p, hsa-miR-7852-3p, hsa-miR-7853-5p, hsa-miR-7854-3p, hsa-miR-7855-5p,
hsa-miR-7856-5p, hsa-miR-7973, hsa-miR-7974, hsa-miR-7975, hsa-miR-7976, hsa-miR-7977, hsa-miR-7978, hsa-miR-802, hsa-miR-8052, hsa-miR-8053, hsa-miR-8054, hsa-miR-8055, hsa-miR-8056, hsa-miR-8057, hsa-miR-8058, hsa-miR-8059, hsa-miR-8060, hsa-miR-8061, hsa-miR-8062, hsa-miR-8063, hsa-miR-8064, hsa-miR-8065, hsa-miR-8066, hsa-miR-8067, hsa-miR-8068,
hsa-miR-8069, hsa-miR-8070, hsa-miR-8071, hsa-miR-8072, hsa-miR-8073, hsa-miR-8074, hsa-miR-8075, hsa-miR-8076, hsa-miR-8077, hsa-miR-8078, hsa-miR-8079, hsa-miR-8080, hsa-miR-8081, hsa-miR-8082, hsa-miR-8083, hsa-miR-8084, hsa-miR-8085, hsa-miR-8087, hsa-miR-8088, hsa-miR-8089, hsa-miR-8485, hsa-miR-873-3p, hsa-miR-873-5p, hsa-miR-874-3p, hsa-miR-874-5p,
hsa-miR-875-3p, hsa-miR-876-3p, hsa-miR-876-5p, hsa-miR-877-3p, hsa-miR-877-5p, hsa-miR-885-3p, hsa-miR-885-5p, hsa-miR-887-5p, hsa-miR-888-3p, hsa-miR-888-5p, hsa-miR-889-3p, hsa-miR-889-5p, hsa-miR-890, hsa-miR-891a-3p, hsa-miR-891a-5p, hsa-miR-891b, hsa-miR-892a, hsa-miR-892b, hsa-miR-892c-3p, hsa-miR-892c-5p, hsa-miR-9-3p, hsa-miR-9-5p, hsa-miR-920, hsa-miR-921, hsa-miR-922,
hsa-miR-924, hsa-miR-92a-1-5p, hsa-miR-92a-2-5p, hsa-miR-92a-3p, hsa-miR-92b-3p, hsa-miR-92b-5p, hsa-miR-93-3p, hsa-miR-93-5p, hsa-miR-934, hsa-miR-935, hsa-miR-936, hsa-miR-937-3p, hsa-miR-937-5p, hsa-miR-938, hsa-miR-939-3p, hsa-miR-939-5p, hsa-miR-940, hsa-miR-941, hsa-miR-942-3p, hsa-miR-942-5p, hsa-miR-943, hsa-miR-944, hsa-miR-95-5p, hsa-miR-9500, hsa-miR-96-3p,
hsa-miR-96-5p, hsa-miR-98-3p, hsa-miR-98-5p, hsa-miR-99a-5p, hsa-miR-99b-3p, hsa-miR-99b-5p

microRNA set: Golgi apparatus (GO:0005794)
